Disease: C6 Deficiency, Subtotal
Species: Rattus norvegicus
Database: Rat Genome Database disease ontology annotations
Identifier: DOID:9006362
Synonyms: Complement Component 6 Deficiency, Subtotal
Parent terms: is a Disease Susceptibility
Evidence codes: ISO sequence orthology

Genes annotated directly (1):
- C6 (complement C6): ISO from ClinVar PMID:16199547
